# Lewy Body Disease

Organism: Homo sapiens
Source: Harmonizome dataset CTD Gene-Disease Associations
Set type: disease
Association: gene-disease associations by manual literature curation
Measurement: association by literature curation

A dementia and a synucleinopathy that is characterized by the development of abnormal proteinaceous (alpha-synuclein) cytoplasmic inclusions, called Lewy bodies, throughout the brain that results in progressive decline in mental abilities. (Human Disease Ontology, DOID_12217)

Genes (18):
IGF2R SNCA MAG NTRK2 NTRK1 GFAP INS GBA1 NGF INSR EDN1 BECN1 SOD2 SNCB IGF2 AGER AIF1 IGF1R

Link: http://ctdbase.org/detail.go?type=disease&acc=MESH:D020961
